L-2-aminoadipate:2-oxoglutarate transaminase activity
Homo sapiens, Gene Ontology annotations

Catalysis of the reaction: L-2-aminoadipate + 2-oxoglutarate = 2-oxoadipate + L-glutamate.

Identifier: GO:0047536
Synonyms: 2-aminoadipate aminotransferase activity; 2-aminoadipate transaminase activity
Parent terms: is a transaminase activity
Aspect: molecular function
Evidence codes: EXP inferred from experiment; IDA direct assay; IEA electronic annotation

Genes annotated directly (1):
- AADAT (aminoadipate aminotransferase): enables, EXP PMID:12126930; IDA PMID:18620547; IEA
